# positive regulation of gap junction assembly

Organism: Bos taurus
Source: Gene Ontology annotations
Aspect: biological process
Evidence codes: IEA electronic annotation

Any process that activates or increases the frequency, rate or extent of gap junction assembly.

Genes annotated directly (2):
- IRX3 (iroquois homeobox 3): involved in, IEA
- CNTNAP2 (contactin associated protein 2): involved in, IEA

Identifier: GO:1903598
Synonyms: up regulation of gap junction assembly; up-regulation of gap junction assembly; upregulation of gap junction assembly
Parent terms: is a positive regulation of cell junction assembly; is a regulation of gap junction assembly
Regulates: positively regulates gap junction assembly
